Gingival fibromatosis 2
Homo sapiens, Enrichr library Rare Diseases AutoRIF ARCHS4 Predictions

Set type: genes associated with a disease
Resource: https://amp.pharm.mssm.edu/geneshot/

Genes (200):
ISY1-RAB43, STK40, NCF1B, TNFRSF14, RPS6KA1, WDR1, LGALS9, PICALM, EFHD2, RAB35, FBRS, XPO6, GRN, SEPTIN9, ARHGAP27, NCF1, MPEG1, SHKBP1, AOAH, CTSZ, C5AR1, ARRB2, ADCY7, SDF4, NFAM1,
ELL, ZDHHC18, EMILIN2, NFKB2, CYTH4, COTL1, HCK, STAT6, MAP3K3, TMEM127, PNPLA6, CD68, RARA, TMBIM1, TNFRSF1B, WIPF1, RXRA, DNM2, TGFB1, IGF2R, MSN, TAP1, MVP, ZYX, ARAP1,
PLEKHO2, HLA-B, MGAT1, LAMP1, ANXA11, CHST15, SMAP2, PPM1M, TFE3, MAPKAPK2, PPP6R1, CTSS, IFI30, PTAFR, TCIRG1, IL10RA, CCR1, SIPA1, HLA-A, TLN1, EHD1, CHPF2, TNFAIP2, TYK2, PLCB2,
CD4, LILRB3, CYTH1, CEBPB, LILRB2, LRP10, TNIP1, PLEKHO1, CYBB, LCP1, ARHGEF2, PILRA, MAP2K3, TRAPPC14, SIRPA, UPF1, HLA-E, RELB, PSAP, ARHGAP30, SIGLEC9, SPI1, FPR1, NLRC5, CSK,
DCAF15, FERMT3, SUN2, FGR, R3HDM4, RASA3, GRK6, MYO9B, LASP1, RAB5C, RAPGEF1, NCF4, PPP1R18, TLR2, FCGRT, LRRC25, SH3BP5L, TYMP, CYBA, CAPZB, IFNGR2, CSF2RB, GRK2, PBX2, TNFRSF1A,
TYROBP, TOM1, PPP1R9B, NADK, MAN2B1, EML3, RIN3, CD14, SH3BP1, UNC93B1, PIK3R5, ZNF710, PLEKHM2, AP5B1, GNAI2, LITAF, WDR81, MYO1F, THEMIS2, TLR8, VASP, LAPTM5, APOBR, ABTB1, AQP9,
KLF13, GAK, ELF4, ADGRE5, SBNO2, TRIM25, ITGAX, VSIR, HK3, IL17RA, ADAM8, GMIP, TBC1D2B, NCF2, WAS, CORO1A, NCF1C, NOD2, BCL3, FURIN, OAZ1, GPSM3, OGFR, STXBP2, SLC6A6,
CHST11, SECTM1, CTDSP1, STX11, GRINA, ZDHHC5, SLC15A3, TLR4, LSP1, ARHGEF1, EHBP1L1, LYN, PACSIN2, OSCAR, GNB2, MYH9, RHOG, ARHGAP45, FMNL1, ARHGAP4, NINJ1, NUCB1, NBEAL2, HCLS1, PRKCD
